MYC (MYC proto-oncogene, bHLH transcription factor)
Homo sapiens, ChEA3 tissue library, lung

Content: genes co-expressed with the factor in samples of this tissue

Co-expressed genes (300):
TRAP1, NOLC1, EIF3B, TRMT1, CAMKV, CLUH, ECSIT, TRIM28, DHX33, TSR1, SLC16A1, PES1, EPHA8, DNMT1, EPOP, SLC25A39, PLEKHG4, RRP1B, CPLX1, DDN, C1QBP, TTLL12, ATP1A3, FARSA, PELP1,
UHRF1, CDC20, TXLNG, NSUN2, TAF4B, TWNK, POLR1B, DPH2, THOP1, MYBBP1A, RPP25, XPO5, EIF5A, KRI1, RRP9, DNAAF5, PPAN, GEMIN4, PPP1R17, NAT10, TRMT61A, KLF16, PPAT, ABCF2, UTP14A,
TIMM44, HNRNPAB, PLK1, DUS3L, ELAC2, NTN3, SGTA, EBNA1BP2, UTP4, ARMC6, ADISSP, ANLN, MRPL4, SLC35F2, ANKRD13B, AHCY, NEFM, DDX21, FASTKD4, CTU2, DKC1, BYSL, EIF3G, PUS7, CCDC86,
PDCD11, CAD, ENTR1, GEMIN5, PAICS, BZW2, ILF3, NUCLEOLIN, SYP, HSPD1, CACNA1B, CHERP, TEDC2, TTI1, CENPV, POLD2, TPX2, SULT4A1, URB2, SRPK1, IPO4, UAP1, RAP1GAP2, RAVER1, CCT6A,
AATF, NCAPH, DDX49, SMPD4, PIMREG, UCK2, DUSP9, QSOX2, OTX2, RUVBL1, DLAT, PTBP1, SSRP1, MPP2, HNRNPM, CARM1, GPRIN1, BUB1, PVR, NDUFV1, EIF4A1, GTPBP3, NPM1, NOP2, DCUN1D5,
NOC2L, PPM1G, RPS5, DDX39A, SCAMP5, SLC5A6, U2AF2, PRPS2, TSFM, ACTL6A, AIFM1, VARS1, RRP12, CCT4, PRMT5, PRPS1, ERI3, RIMS4, NDC1, MYOD1, IFRD2, LMNB2, CHTF18, SACK1D, CDC37,
L1CAM, TOMM34, PPRC1, CDC45, TBL3, MTHFD1, RIOX2, DDX56, NUP205, CCT3, SORD, CHAF1A, NIFK, GNB3, CCNF, EFTUD2, FANCA, KIF2C, SERBP1, SCRT1, INCENP, CCDC124, MRM3, EXOSC2, GATAD2A,
MCM2, CYCS, KCNQ2, HPDL, TCOF1, DEPDC1, FKBP4, AKAP1, CDCA7L, NCAN, PSMG1, CDK8, KDM1A, KPNA2, GART, FARSB, CBLN1, KNSTRN, GNG13, ATAD3A, TNPO2, NALF2, TFB2M, CLPB, RRP1,
CDCA5, DBF4, CCT5, SLC8A2, NUP88, ATP13A1, PRDM13, EXO1, CACTIN, TIMELESS, IMPDH2, DDX47, CILP2, NKX2-4, MDH2, PHB1, RUVBL2, NUF2, MCIDAS, DEPDC1B, PFAS, NPM3, KIF4A, GNPNAT1, WDR5,
PRMT1, NOB1, SMS, MCM7, HSP90AB1, POLR1A, WDR3, ZIC5, XKR7, UNC13A, CLNS1A, FH, TCF3, IRAK1, CT45A8, MRPL37, SLC25A22, MCAT, PODXL2, MACROD1, MRGBP, PRR22, UBE2S, RP11-573D15.1, PTGES2,
RIPPLY2, PRPF31, SLC25A13, RAD54L, SF3A2, UTP18, ORC1, RRS1, MRPL11, NAA10, WDR77, LRFN4, EZH2, ABCF1, MRTO4, CTB-60B18.15, LONP1, POLRMT, PDHA1, DDIAS, MYBL2, RACGAP1, SNRPB, GPHN, MARS2,
CCDC92B, RPS2, DUS1L, BUB1B, INTS1, MRPL38, WDR46, DDX10, NDOR1, LRRC59, PKMYT1, CRABP1, NOL10, AHSA1, RRM2, ERCC6L, TOP3A, MRPS2, CD320, CLCF1, TTK, CCT7, XAGE1B, FBL, HTATSF1
